Organism: Danio rerio
Source: FishEnrichr library GO Biological Process 2018
Set type: genes annotated to a Gene Ontology biological process

Genes (35):
baiap2l2b, cdc42ep5, si:dkey-263f15, synpo2b, rhobtb2a, cdkn1bb, baiap2b, cdc42ep2, wdr1, rhobtb1, pfn2a, clip1a, zgc:154093, cdc42ep4a, synpo2la, cdc42ep1a, cyp11a1.1, cdc42ep4b, cdc42ep3, zgc:158689, pfn1, baiap2l2a, baiap2a, rac3a, baiap2l1a,
rbm24a, pfn2b, cdkn1ba, baiap2l1b, cdc42ep1b, rac3b, synpo2lb, spast, rhobtb2b, si:ch211-114l13

Gene list: positive regulation of supramolecular fiber organization (GO:1902905)
